Rhinovirus Protein 1 (HRV P1D)
Therapeutic Target Database, discontinued target

Gene: HRV P1D
Synonyms: Rhinovirus Capsid protein VP1; Rhinovirus P1D; Rhinovirus Virion protein 1
Function: Capsid protein VP1: Forms an icosahedral capsid of pseudo T=3 symmetry with capsid proteins VP2 and VP3. The capsid is 300 Angstroms in diameter, composed of 60 copies of each capsid protein and enclosing the viral positive strand RNA genome. Capsid protein VP1 mainly forms the vertices of the capsid. Capsid protein VP1 interacts with host cell receptor to provide virion attachment to target host cells. This attachment induces virion internalization. Tyrosine kinases are probably involved in the entry process. After binding to its receptor, the capsid undergoes conformational changes. Capsid protein VP1 N-terminus (that contains an amphipathic alpha-helix) and capsid protein VP4 are externalized. Together, they shape a pore in the host membrane through which viral genome is translocated to host cell cytoplasm. After genome has been released, the channel shrinks (By similarity).

Drugs by highest clinical status
Discontinued in Phase 2: R-61837 (modulator)
